Gene-disease associations from all sources, text mining included, DisGeNET
Organism: Homo sapiens
Each line gives the genes, then the name.

PRNP -> Pseudobulbar affect
FUS, SIGMAR1, ERLIN2, ALS2, SPG11 -> Pseudobulbar behavioral symptoms
BCHE, COLQ -> Pseudocholinesterase deficiency
COMP -> Pseudochondroplasia
CDKN3, PIP, C20orf181 -> Pseudocoarctation
IDH3A, CLDN19 -> Pseudocoloboma
CSF2, LAMC2, C9orf72 -> Pseudodementia
HOXA13, MAP3K7 -> Pseudoepiphyses
NKX3-2 -> Pseudoepiphyses of hand bones
SALL1 -> Pseudoepiphyses of second metacarpal
BMPR1B, GDF5 -> Pseudoepiphyses of the 2nd finger
GDF5 -> Pseudoepiphyses of the 3rd finger
RAB23 -> Pseudoepiphyses of the proximal phalanges of the hand
KCNH1 -> Pseudoepiphysis of the thumb
LOXL1 -> Pseudoexfoliation
KRT75, IL1B, TH -> Pseudofolliculitis barbae (disorder)
XK, NLRP1 -> Pseudogynaecomastia
NR3C1 -> Pseudohermaphroditism, Female, With Hypokalemia, Due To Glucocorticoid Resistance
ABCB6 -> Pseudohyperkalemia, Familial, 2, due to Red Cell Leak
CUL3 -> Pseudohypoaldosteronism, Type IIa
WNK4, COA3 -> Pseudohypoaldosteronism, Type IIb
WNK1 -> Pseudohypoaldosteronism, Type IIc
GNAS, PTH, GHRH, BRD2 -> Pseudohypoparathyroidism Type 1C
GNAS, COASY -> Pseudohypoparathyroidism and pseudopseudohypoparathyroidism
PTH1R -> Pseudohypoparathyroidism type I B
PLXNA2 -> Pseudohypopyon
GNAS -> Pseudohypothyroidism
CSF2, LAMC2 -> Pseudomeningocele
HRNR, SMIM10L2A, SMIM10L2B -> Pseudomonas aeroginosa
GFPT1, RAPSN, DOK7 -> Pseudomyopathic myasthenia
HINT1, ATP2A1, SOX9 -> Pseudomyotonia (finding)
PAX6, NLRC4, NLRP3, PLXNA2 -> Pseudopapilledema
CYP2D6 -> Pseudoparkinsonism
LINC-ROR -> Pseudoporphyria
CYP11B1, MPZ, BRD2, MPHOSPH6 -> Pseudoprecocious puberty
KLK6 -> Pseudoscarlatina
CYP27B1 -> Pseudovitamin D deficiency
ABCC6 -> Pseudoxanthoma Elasticum, Heterozygous
ABCC6, XYLT1, XYLT2 -> Pseudoxanthoma Elasticum, Incomplete
GGCX -> Pseudoxanthoma Elasticum-Like Disorder with Multiple Coagulation Factor Deficiency
